Organism: Homo sapiens
Source: KEA3, STRING.bind library
Content: physical partners from STRING

Interacting proteins (74):
A1BG-AS1, AZI2, BIRC6, CALM3, CASK, CD14, CUL1, DDX3X, DLG5, DTX4, DYRK2, GAPDH, GRID2IP, HNRNPM, HSP90AA1, HSP90AB1, HSPA1A, HSPA5, HSPA8, HSPA9, IFIH1, IGDCC3, IKBKE, IKBKG, IRF3,
IRF7, LNX1, LY96, MAGI3, MAP3K14, MAVS, MIB1, MIB2, MTOR, NGF, NLRP4, OPTN, PATJ, PDE3B, PDZD2, PEBP1, PPM1B, RASSF1, RIGI, RNF11, RNF135, RPL11, RPL7, RPS5, SGK3,
SIKE1, SKP1, SNRNP200, STAT6, STING1, TANK, TAX1BP1, TBKBP1, TICAM1, TICAM2, TLR3, TLR4, TNFAIP3, TRAF2, TRAF3, TRAF6, TRAIP, TRIM23, TRIM25, VCP, VPS37C, WDR64, WHRN, ZBP1

Kinase: TBK1 (TANK binding kinase 1)
